# PMC7616986-EMS181817-supplement-Supplemenatry_tables.pdf-391-GATA3_GATA3

Organism: Homo sapiens
Source: Harmonizome dataset Rummagene Transcription Factor Associations 2026
Set type: transcription factor
Association: gene-transcription factor associations from automated text-mining of biomedical literature
Measurement: association by text-mining

Genes (21):
- ELMOD2 (ELMO domain containing 2)
- ZNF300 (zinc finger protein 300)
- ARX (aristaless related homeobox)
- FCGR2B (Fc gamma receptor IIb)
- ZNF337 (zinc finger protein 337)
- SCG5 (secretogranin V)
- DEFA5 (defensin alpha 5)
- SYNGR2 (synaptogyrin 2)
- OTOA (otoancorin)
- C4orf36 (chromosome 4 open reading frame 36)
- HPS4 (HPS4 biogenesis of lysosomal organelles complex 3 subunit 2)
- CD244 (CD244 molecule)
- AGBL3 (AGBL carboxypeptidase 3)
- RAB34 (RAB34, member RAS oncogene family)
- CRYZL1 (crystallin zeta like 1)
- SCUBE3 (signal peptide, CUB domain and EGF like domain containing 3)
- TMEM178B (transmembrane protein 178B)
- ZNF397 (zinc finger protein 397)
- ZNF544 (zinc finger protein 544)
- AQP5 (aquaporin 5)
- OVCH2 (ovochymase 2)

Study: PMC7616986
